GO term: anterograde axonal transport
Species: Danio rerio
Database: Gene Ontology annotations
Description: The directed movement of organelles or molecules along microtubules from the cell body toward the cell periphery in nerve cell axons.
Identifier: GO:0008089
Synonyms: anterograde axon cargo transport
Parent terms: is a axonal transport
Child terms with annotated genes: anterograde synaptic vesicle transport (3); anterograde axonal transport of mitochondrion (2)
Aspect: biological process
Evidence codes: IBA biological aspect of ancestor; IEA electronic annotation; ISS sequence or structural similarity

Genes annotated directly (4):
- dtnbp1a (dystrobrevin binding protein 1a): involved in, ISS
- mgarpa (mitochondria localized glutamic acid rich protein a): involved in, IEA
- mgarpb (mitochondria localized glutamic acid rich protein b): involved in, IEA
- spast (spastin): involved in, ISS

Genes annotated directly: involved in, IBA (4):
- arl8a (ARF like GTPase 8A)
- arl8ba (ARF like GTPase 8Ba)
- arl8bb (ARF like GTPase 8Bb)
- kif3a (kinesin family member 3A)

Further genes annotated to more specific terms (4):
kif5aa, kif5c, trim46a, trim46b
